Organism: Homo sapiens
Source: Enrichr library ARCHS4 Kinases Coexp
Set type: genes whose expression correlates most with the named gene across public RNA-seq samples
Resource: http://amp.pharm.mssm.edu/archs4

Genes (299):
ZNF300P1, SALL4, TSR1, ACBD3, CCT2, UBQLN1, ACSL4, PHC1, METTL18, ZDHHC20, XRCC5, HEATR1, G3BP1, VRTN, OSGIN2, CAND1, RAB1A, PRKCI, RP11-240B13.2, CXADR, HAUS6, POLR3B, TUBB, STK36, PUS7,
CCT6A, CSNK1G3, UGDH, TRIM71, MTHFD2, AGFG1, ASNS, ARHGAP12, AZIN1, SACK1B, C13orf42, LYPLA1, FXR1, RAD23B, SKIL, SLC7A3, GARS1, ZNF770, CANX, ACLY, KDM5B, JARID2, YWHAZ, IDH1, SSB,
EIF4E, CLTC, COPB2, DNAJA2, DPYSL2, ZBED8, DESI2, IREB2, CD24, NPM1, CCNG1, ACACA, ZNF146, SINHCAF, ATP5F1B, HECTD1, SMARCC1, CBX5, VDAC1, USP31, CD2AP, FGD6, NDC1, FBXO45, SLC39A10,
COPB1, DSG2, SEMA6A, TMEM135, PANK3, KPNA4, NBN, XPOT, SSR3, CSNK2A2, VDAC2, TMEM97, EIF4G2, TRIM37, RRM2B, LRPPRC, KLHL23, RANBP2, MYH10, OLA1, USO1, NUP58, TMPO, PSAT1, SERBP1,
ATP13A3, RRAS2, LAPTM4B, XPO1, RBM12, NMD3, HMGCR, ADNP2, UBR5, SRP9, HNRNPA3, NLN, IGF2BP3, OPA1, ARPP19, DEPDC1B, HSPA8, MPZL1, RARS1, CSNK2A1, UGP2, NARS1, FRAS1, QSER1, ETF1,
API5, ADGRL2, ACSL3, HDAC2, UBFD1, SLC31A1, SMARCA5, CYP51A1, ANTXR2, PLEKHA8, SYNCRIP, YES1, RCC2, ACVR2B, NAP1L1, EML4, DNMT3B, GTPBP4, USP44, SLC16A1, G2E3, PSMD14, LARP1, CHML, HSPA9,
POLR2B, FEM1B, RBM27, ZNF587B, TCP1, TJP1, TERF1, NUFIP2, SEC24A, PRKAB2, NOLC1, HSD17B4, ANKRD50, TGIF1, PAICS, HSPD1, ARL5A, HBS1L, PPP4R2, FDFT1, MSH6, CAMSAP2, BCLAF1, ADD2, MORF4L1,
SRSF1, MSH2, MED13, MAK16, HNRNPC, SUPT16H, CCT8, FNBP1L, MB21D2, EIF4B, MIB1, HNRNPF, L1TD1, FHIP1A, ESRP1, WASL, SLC7A11, STK26, TNPO1, CAPRIN1, ARL5B, AK4, HSP90AB1, SQLE, ADH5,
COPS2, PRRC1, CSDE1, TM9SF3, CSE1L, ARHGAP11A, BUB1B, PGM3, NLGN4X, ZNF732, GDI2, VASH2, PGAM1, SLC38A1, PTGES3, SC5D, EXOC5, NAA50, BTF3L4, DDX3X, NCKAP1, PRKRA, LIN28A, KIF5B, DHX9,
NAE1, CTNND1, HNRNPA2B1, SELENOI, DCP2, FZD7, ZFP42, CCT4, PPAT, AHCTF1, SEC23A, EPRS1, NR6A1, CKAP5, IPO5, TARS1, GJA1, PSMD12, BUB1, NUDT21, HACD3, LGR4, KDM1A, HSP90B1, SEPHS1,
CDH1, BZW1, ORC3, MTREX, DCPH1, RBBP4, CRIPTO, TMEFF1, IDE, EIF3E, ZSWIM6, PTPN11, TMED2, EIF1AX, WDHD1, FAM169A, DDX21, G3BP2, MTFR1, NONO, GNPNAT1, ATMIN, JPT2, BCAT1, DHX15,
CEBPZ, CCNA2, IGF2BP1, USP22, WDR75, NUP205, MEX3C, ABCE1, SLC38A2, ZNF217, PSME4, EIF1B, IARS1, POLR3G, MRAP2, FUBP1, GMPS, RAN, PROKR1, LARP4, ZMYND8, AIDA, PIK3C2A, IPO7

Set: MAPK6 human kinase ARCHS4 coexpression
